fatty acid elongation
Candida albicans SC5314, Gene Ontology annotations

The elongation of a fatty acid chain by the sequential addition of two-carbon units.

Identifier: GO:0030497
Parent terms: is a fatty acid biosynthetic process
Child terms with annotated genes: fatty acid elongation, saturated fatty acid (4); fatty acid elongation, unsaturated fatty acid (3)
Aspect: biological process
Evidence codes: IBA biological aspect of ancestor

Genes annotated directly: involved in, IBA (4):
CAALFM_CR05140WA, CAALFM_C703050WA, CAALFM_C703040WA, CAALFM_CR06070WA

Further genes annotated to more specific terms (4):
- FEN1 (fatty acid elongase)
- FEN12 (fatty acid elongase)
- FAS1 (tetrafunctional fatty acid synthase subunit)
- CAALFM_C305280CA (uncharacterized protein)
